Gene list: decreased sensitivity to induced cell death
Species: Mus musculus (genes given as human orthologs)
Database: Harmonizome dataset MPO Gene-Phenotype Associations
Description: increase in the exposure level to an agent that is required to induce cessation of function at the cellular level (Mammalian Phenotype Ontology, MP_0008944)
Link: http://www.informatics.jax.org/searches/Phat.cgi?id=MP:0008944
Set type: phenotype
Association: gene-phenotype associations from phenotyping studies of knockout mice
Measurement: association by various assays depending on phenotype

Genes (61):
- ANTXR1 (ANTXR cell adhesion molecule 1)
- ANTXR2 (ANTXR cell adhesion molecule 2)
- APEX1 (apurinic/apyrimidinic endodeoxyribonuclease 1)
- ATM (ATM serine/threonine kinase)
- BBC3 (BCL2 binding component 3)
- CASP12 (caspase 12 (gene/pseudogene))
- CASP9 (caspase 9)
- CD44 (CD44 molecule (IN blood group))
- CHEK2 (checkpoint kinase 2)
- CUL9 (cullin 9)
- CYCS (cytochrome c, somatic)
- DAB2IP (DAB2 interacting protein)
- DAPK1 (death associated protein kinase 1)
- DDB2 (damage specific DNA binding protein 2)
- DPH1 (diphthamide biosynthesis 1)
- DUSP6 (dual specificity phosphatase 6)
- EEF2 (eukaryotic translation elongation factor 2)
- EIF2AK2 (eukaryotic translation initiation factor 2 alpha kinase 2)
- ERCC2 (ERCC excision repair 2, TFIIH core complex helicase subunit)
- ERO1A (endoplasmic reticulum oxidoreductase 1 alpha)
- FAF1 (Fas associated factor 1)
- GPX1 (glutathione peroxidase 1)
- H1-2 (H1.2 linker histone, cluster member)
- HELLS (helicase, lymphoid specific)
- HINT1 (histidine triad nucleotide binding protein 1)
- HIPK1 (homeodomain interacting protein kinase 1)
- HIPK2 (homeodomain interacting protein kinase 2)
- IFT122 (intraflagellar transport 122)
- JUN (Jun proto-oncogene, AP-1 transcription factor subunit)
- MAP2K6 (mitogen-activated protein kinase kinase 6)
- MAP3K5 (mitogen-activated protein kinase kinase kinase 5)
- MBD4 (methyl-CpG binding domain 4, DNA glycosylase)
- MDM2 (MDM2 proto-oncogene)
- MDM4 (MDM4 regulator of p53)
- MLH1 (mutL homolog 1)
- MLKL (mixed lineage kinase domain like pseudokinase)
- MRE11 (MRE11 double strand break repair nuclease)
- NBN (nibrin)
- NDRG1 (N-myc downstream regulated 1)
- NIT1 (nitrilase 1)
- NOA1 (nitric oxide associated 1)
- OMA1 (OMA1 zinc metallopeptidase)
- PER2 (period circadian regulator 2)
- PERP (p53 apoptosis effector related to PMP22)
- PMAIP1 (phorbol-12-myristate-13-acetate-induced protein 1)
- PPIF (peptidylprolyl isomerase F)
- PTPN6 (protein tyrosine phosphatase non-receptor type 6)
- RAD51D (RAD51 paralog D)
- RAF1 (Raf-1 proto-oncogene, serine/threonine kinase)
- RCHY1 (ring finger and CHY zinc finger domain containing 1)
- RIPK3 (receptor interacting serine/threonine kinase 3)
- SETD7 (SET domain containing 7, histone lysine methyltransferase)
- SHC1 (SHC adaptor protein 1)
- SMUG1 (single-strand-selective monofunctional uracil-DNA glycosylase 1)
- SPP1 (secreted phosphoprotein 1)
- TNFRSF10A (TNF receptor superfamily member 10a)
- TP53 (tumor protein p53)
- TP63 (tumor protein p63)
- TRIM27 (tripartite motif containing 27)
- UCP2 (uncoupling protein 2)
- XPA (XPA, DNA damage recognition and repair factor)
